Organism: Homo sapiens
Source: Enrichr library DepMap CRISPR GeneDependency CellLines 2023
Set type: genes whose CRISPR knockout reduces the fitness of a cancer cell line
Resource: https://depmap.org/

Genes (537):
TBL1XR1, PFDN4, JUN, HAPSTR1, SNAI2, TRIT1, ORC3, ARF6, TMA7, HSPA13, TIMM8A, CAPRIN1, IGLON5, MTRF1L, FASTKD5, MRPL2, CYB5B, TAF6L, UBE2T, PRDX2, KDM8, GET1, COX14, EIF2AK3, STX4,
CENPO, RBM15, MRPL14, PYM1, YTHDF2, SPECC1L, SLC2A1, NASP, ALG6, RAB7A, ZFP36L1, CARS2, ATP5PF, TEN1, MRPL9, COXFA4, DPY30, RHPN1, UQCC1, KLF5, KRAS, CPAMD8, WWTR1, RANBP1, FANCD2,
BRMS1, CWC25, NXT1, INTS15, MED23, EFR3A, NDUFS2, COA3, MED10, INTS14, ADAT3, MAP4K4, NDUFA2, MEN1, PUS3, FARS2, MRPL15, MRPS27, TAFAZZIN, EGFR, NDUFA10, C18ORF21, NR2C2AP, MRPS28, NDUFV1,
NDUFAF7, INHBE, FCHO2, GADD45GIP1, PDSS1, CDK6, VPS37C, RBM12, PTBP1, RBM10, DDX1, SDHB, RIPK1, POLG, SETDB1, CCDC51, BIRC6, NFU1, MRPS17, FOSL1, NDUFA5, NPEPPS, RARS2, DDX28, RTN3,
LIAS, CNOT11, HIGD2A, VPS54, C1QTNF4, GATC, UQCR10, JUNB, QRSL1, OST4, IDH3A, TP63, NDUFB6, CHCHD3, UQCC3, UFM1, RTN4IP1, CNN2, SRRM2, H3C11, MRPS33, BTAF1, RAP2B, HSD17B10, SINHCAF,
COQ8B, MRM3, KRTAP9-6, MRPL3, MRPL22, MRPL50, MRPS2, MYBL2, LENG8, GTPBP10, NDUFC1, NOA1, MAEA, MPRIP, COX4I1, LMBR1L, MTERF4, PAK2, RCOR2, TUBB4B, FOXK1, DUSP10, TRAF2, RANBP3, FOXRED1,
COA6, RPUSD4, ZDHHC24, NDUFS3, NARS2, TMEM230, RAB6A, CTAGE9, VPS52, ZNF236, COIL, TROAP, MRPL46, VPS4A, UCHL5, VPS45, PDCD5, SLC35A2, TRAF3, SV2A, CEPT1, SMPD4, DCP2, NHEJ1, MRPL20,
TMCO6, PACS1, CTDNEP1, PARN, EARS2, ARID2, MTG1, HAPLN2, CENPP, GPI, COQ2, CIT, ZC3H13, LTBP3, BAP1, NDUFB5, MS4A10, MED7, MRPL28, ALX3, NME6, AKR1B15, NAALADL1, TNFAIP3, RPS6KA4,
FBLIM1, CTRB2, CNOT9, RSPH9, SLC25A19, MRPL48, TRMT10C, SCO1, MRPS35, FANCF, NSMCE2, TBX10, COX5B, NDUFA9, NGRN, LLPH, PRG4, ISCA1, MRPL24, NUP58, NDUFB2, STAMBP, COX6C, TSLIG3B, TOMM70,
KRTAP5-1, UBR5, GLRX5, DDA1, TOP1MT, TIMM17A, TAF1D, USP32, ZNRD2, MRPS26, MRPL12, BRIP1, LAMTOR4, CCDC87, PET117, SDHAF2, RNF168, POM121, FAM89B, CDC42SE1, CHMP1A, TWNK, MRPS18B, PC, NFRKB,
SCYL1, NDUFB11, MTIF2, DARS2, TXNRD1, ERAL1, EGR2, NDUFAF5, MBTPS2, SNRNP48, ARF1, FANCL, CCDC85B, ALG8, TMEM165, YBEY, MRPL18, NACA2, TBC1D10C, WARS2, HSD17B12, PPIH, HNRNPF, NDUFA6, FANCA,
SCGB1D1, DPH1, IBA57, TOR2A, DNAJB6, MRPL54, MRPS18C, MRM2, FGFR1OP2, RRAGA, GMNN, STARD7, CD44, H2AC7, MYL6, DMAC1, GSTP1, MRPL40, NDUFB4, LIN54, NSUN4, MRPS6, NDUFS7, CCNC, REXO2,
PTCD1, TRIM28, GTPBP8, ZNF593, CDC42EP2, UQCRB, ATP23, FOXM1, CTC1, TIAL1, MRPS9, DROSHA, G3BP1, MYO9B, ANKRD49, PSMG1, WAC, DNLZ, NDUFA1, ATRX, SSBP1, DCPS, CEP131, EEIG1, ATMIN,
HSF1, HNRNPA1, DIP2B, MTFMT, COX11, SYT7, H2BC3, AIFM1, KIF14, RELA, TUFM, COQ7, CCDC137, SUCLA2, C3orf38, PRDM10, FIS1, COQ5, CDK8, VPS16, KRTAP5-3, TIPRL, FAAP100, SAP130, BIRC2,
PGM3, DAXX, EPG5, MED16, CRYGD, OR4C46, MAF1, COA7, EIF3L, ERBB3, OR4K1, AASDHPPT, BRD7, ACY3, TCF7, MTRFR, GNB1, RRAGC, GRK2, METTL1, SLC25A38, THAP12, AHNAK, UQCRQ, HEXIM1,
SLC31A1, ENO1, DHX30, BCS1L, DOLPP1, NDUFA3, COQ3, SCO2, SELENOH, CATSPER1, RPUSD3, BCDIN3D, MRPL23, INTS10, EDC4, TSEN34, PCNX3, BAD, GAB1, NDUFAF4, MED24, STN1, CD2BP2, CTNNA1, TASOR2,
MRPL44, RMI2, GFM2, MECR, ANKRD52, COA5, MBLAC1, ERCC4, ERCC1, NDUFAF3, ZNF273, SDHA, RNF123, HUS1, OR9G1, NFKB2, HSPA14, UFL1, RALGAPA1, SCRN2, RCC1L, NSMCE1, USP18, GLMN, MARK2,
NDUFV2, MCMBP, WAPL, TUBE1, MRPL51, FADD, SMIM3, ZBTB3, GPAT2, MRPL47, PDCL3, TRUB2, NDUFS1, GCN1, ATP5MG, ATP5PO, RB1CC1, ATP5ME, MAP4K2, CAMLG, KIF22, LARS2, GRSF1, MRPL58, COX6B1,
HARS2, CUL2, DDRGK1, COX19, UGP2, PRAMEF18, BLTP2, MRE11, UBA5, NUDT8, ARMCX6, C1QBP, C2CD4D, DHX29, IKBKG, RPP25L, MRPL19, GIGYF2, YAP1, PMM2, GGNBP2, FANCI, CYC1, XRCC2, FH,
MRPS7, NUBPL, TYRO3, IER3IP1, ERBB2, TADA3, TIMMDC1, CDC25A, WDR4, TFB1M, UBE2H, FASN, HEMK2, TFPT, AARS2, VTI1B, POC1A, CMC1, CXXC1, TNPO1, EIF3K, FGF19, TPRKB, MRPL17, GATB,
ATG9A, OXSM, PYURF, POLG2, SNX15, MIOS, PPP6R3, KLF16, ARHGEF7, EPOP, AGAP9, C1D, TECR, MRPS25, CAND1, PLEKHM1, NDUFA8, ACAD9, EIF4E2, CMIP, SLC29A2, IER3, DLD, ATP6V0E1, GFM1,
SLC25A26, PRORP, ZNF91, UBE2V1, ATPAF2, SFTA2, PPA2, ARPC2, NDUFB8, SLC35B2, VEZT, METTL17

Set: UPCI-SCC-131
